tak1
Homo sapiens, Harmonizome dataset GeneRIF Biological Term Annotations

Set type: biological term
Association: gene-biological term associations from literature-supported statements describing functions of genes
Measurement: association by literature curation

Genes (89):
- FBXW5 (F-box and WD repeat domain containing 5)
- PELI2 (pellino E3 ubiquitin protein ligase family member 2)
- TNFSF10 (TNF superfamily member 10)
- NFKB1 (nuclear factor kappa B subunit 1)
- IL17RD (interleukin 17 receptor D)
- RELA (RELA proto-oncogene, NF-kB subunit)
- GPR32 (G protein-coupled receptor 32)
- USP4 (ubiquitin specific peptidase 4)
- NFKB2 (nuclear factor kappa B subunit 2)
- RIPK2 (receptor interacting serine/threonine kinase 2)
- CXCL8 (C-X-C motif chemokine ligand 8)
- TGFBR1 (transforming growth factor beta receptor 1)
- TAB1 (TGF-beta activated kinase 1 (MAP3K7) binding protein 1)
- IRF3 (interferon regulatory factor 3)
- MAPK14 (mitogen-activated protein kinase 14)
- TRAF2 (TNF receptor associated factor 2)
- RPS6KB1 (ribosomal protein S6 kinase B1)
- IL2 (interleukin 2)
- PRKAA1 (protein kinase AMP-activated catalytic subunit alpha 1)
- MAP3K5 (mitogen-activated protein kinase kinase kinase 5)
- DUSP14 (dual specificity phosphatase 14)
- CDKN1A (cyclin dependent kinase inhibitor 1A)
- INHBA (inhibin subunit beta A)
- MAP2K3 (mitogen-activated protein kinase kinase 3)
- IRAK1 (interleukin 1 receptor associated kinase 1)
- KSR2 (kinase suppressor of ras 2)
- JUN (Jun proto-oncogene, AP-1 transcription factor subunit)
- TRIM8 (tripartite motif containing 8)
- PPP2CA (protein phosphatase 2 catalytic subunit alpha)
- SMAD7 (SMAD family member 7)
- NLK (nemo like kinase)
- TNFRSF1A (TNF receptor superfamily member 1A)
- EDARADD (EDAR associated via death domain)
- RIPK3 (receptor interacting serine/threonine kinase 3)
- TERT (telomerase reverse transcriptase)
- IKBKB (inhibitor of nuclear factor kappa B kinase subunit beta)
- DAPK1 (death associated protein kinase 1)
- WNT1 (Wnt family member 1)
- IRAK4 (interleukin 1 receptor associated kinase 4)
- MAPK8 (mitogen-activated protein kinase 8)
- TAB2 (TGF-beta activated kinase 1 (MAP3K7) binding protein 2)
- NR2C2 (nuclear receptor subfamily 2 group C member 2)
- MIR26B (microRNA 26b)
- IP6K2 (inositol hexakisphosphate kinase 2)
- PPARD (peroxisome proliferator activated receptor delta)
- TRPV1 (transient receptor potential cation channel subfamily V member 1)
- TNFAIP3 (TNF alpha induced protein 3)
- TLR2 (toll like receptor 2)
- ATF2 (activating transcription factor 2)
- TLR4 (toll like receptor 4)
- TAB3 (TGF-beta activated kinase 1 (MAP3K7) binding protein 3)
- MAP3K7 (mitogen-activated protein kinase kinase kinase 7)
- IL1B (interleukin 1 beta)
- PTPN6 (protein tyrosine phosphatase non-receptor type 6)
- TNF (tumor necrosis factor)
- HSP90AA1 (heat shock protein 90 alpha family class A member 1)
- HSPB8 (heat shock protein family B (small) member 8)
- RIPK1 (receptor interacting serine/threonine kinase 1)
- TIFA (TRAF interacting protein with forkhead associated domain)
- IL6 (interleukin 6)
- TGFB1 (transforming growth factor beta 1)
- TCF7 (transcription factor 7)
- MAP4K1 (mitogen-activated protein kinase kinase kinase kinase 1)
- KRAS (KRas proto-oncogene, GTPase)
- MAPKAPK2 (MAPK activated protein kinase 2)
- IKBKG (inhibitor of nuclear factor kappa B kinase regulatory subunit gamma)
- FYB1 (FYN binding protein 1)
- MAP2K4 (mitogen-activated protein kinase kinase 4)
- MAP3K3 (mitogen-activated protein kinase kinase kinase 3)
- TAOK2 (TAO kinase 2)
- CHUK (component of inhibitor of nuclear factor kappa B kinase complex)
- TBK1 (TANK binding kinase 1)
- PINK1 (PTEN induced kinase 1)
- CARD11 (caspase recruitment domain family member 11)
- ETV1 (ETS variant transcription factor 1)
- TRAF6 (TNF receptor associated factor 6)
- ATM (ATM serine/threonine kinase)
- MAPK1 (mitogen-activated protein kinase 1)
- DIABLO (diablo IAP-binding mitochondrial protein)
- PPP3CB (protein phosphatase 3 catalytic subunit beta)
- HSPB1 (heat shock protein family B (small) member 1)
- BCL10 (BCL10 immune signaling adaptor)
- VHL (von Hippel-Lindau tumor suppressor)
- FLT3 (fms related receptor tyrosine kinase 3)
- TLR9 (toll like receptor 9)
- YWHAE (tyrosine 3-monooxygenase/tryptophan 5-monooxygenase activation protein epsilon)
- DAB2 (DAB adaptor protein 2)
- SOCS3 (suppressor of cytokine signaling 3)
- VRK2 (VRK serine/threonine kinase 2)
